regulation of protein catabolic process
Danio rerio, Gene Ontology annotations

Any process that modulates the frequency, rate or extent of the chemical reactions and pathways resulting in the breakdown of a protein by the destruction of the native, active configuration, with or without the hydrolysis of peptide bonds.

Identifier: GO:0042176
Synonyms: regulation of cellular protein breakdown; regulation of cellular protein catabolic process; regulation of cellular protein catabolism; regulation of cellular protein degradation; regulation of protein breakdown; regulation of protein catabolism
Parent terms: is a regulation of catabolic process; is a regulation of protein metabolic process
Regulates: regulates protein catabolic process
Child terms with annotated genes: negative regulation of protein catabolic process (17); positive regulation of protein catabolic process (22); regulation of membrane protein ectodomain proteolysis (3); regulation of proteasomal protein catabolic process (28); regulation of chaperone-mediated autophagy (1); regulation of ubiquitin-dependent protein catabolic process (27)
Aspect: biological process
Evidence codes: IEA electronic annotation; IMP mutant phenotype

Genes annotated directly (5):
- ngly1 (N-glycanase 1): acts upstream of or within, IMP PMID:40470739
- psmd1 (proteasome 26S subunit, non-ATPase 1): involved in, IEA
- vps35 (VPS35 retromer complex component): involved in, IEA
- gba1 (glucosylceramidase beta 1): involved in, IEA
- dctn1a (dynactin subunit 1a): acts upstream of or within, IMP PMID:40136228

Further genes annotated to more specific terms (43):
- herpud1 (homocysteine inducible ER protein with ubiquitin like domain 1)
- ubxn1 (UBX domain protein 1)
- fzr1b (fizzy and cell division cycle 20 related 1b)
- rnft2 (ring finger protein, transmembrane 2)
- timp4.3 (TIMP metallopeptidase inhibitor 4, tandem duplicate 3)
- timp4.2 (TIMP metallopeptidase inhibitor 4, tandem duplicate 2)
- gsk3ba (glycogen synthase kinase 3 beta, genome duplicate a)
- n4bp1 (nedd4 binding protein 1)
- adam8b (ADAM metallopeptidase domain 8b)
- ccdc22 (CCC complex scaffolding subunit CCDC22)
- axin2 (axin 2 (conductin, axil))
- csnk1db (casein kinase 1, delta b)
- rhbdf1a (rhomboid 5 homolog 1a (Drosophila))
- hsp90ab1 (heat shock protein 90 alpha family class B member 1)
- wdr20a (WD repeat domain 20a)
- prmt6 (protein arginine methyltransferase 6)
- pabir2 (PABIR family member 2)
- mad2l2 (mitotic arrest deficient 2 like 2)
- psmf1 (proteasome inhibitor subunit 1)
- asb11 (ankyrin repeat and SOCS box containing 11)
- azin1b (antizyme inhibitor 1b)
- wdr20b (WD repeat domain 20b)
- gpc3 (glypican 3)
- klhl40b (kelch like family member 40b)
- vcp (valosin containing protein)
- axin1 (axin 1)
- fbxw7 (F-box and WD repeat domain containing 7)
- zmp:0000000529 (zmp:0000000529)
- gfap (glial fibrillary acidic protein)
- trib1 (tribbles pseudokinase 1)
- sirt2 (sirtuin 2 (silent mating type information regulation 2, homolog) 2 (S. cerevisiae))
- klhl40a (kelch like family member 40a)
- gsk3bb (glycogen synthase kinase 3 beta, genome duplicate b)
- tmem259 (transmembrane protein 259)
- atraid (all-trans retinoic acid induced differentiation factor)
- csnk1da (casein kinase 1, delta a)
- ubxn2a (UBX domain protein 2A)
- cdc20 (cell division cycle 20 homolog)
- azin1a (antizyme inhibitor 1a)
- socs5b (suppressor of cytokine signaling 5b)
- dda1 (DET1 and DDB1 associated 1)
- glmnb (glomulin, FKBP associated protein b)
- bag6l (BCL2 associated athanogene 6, like)
